RUNX2 (RUNX family transcription factor 2)
Homo sapiens, ChEA3 tissue library, ovary

Content: genes co-expressed with the factor in samples of this tissue

Co-expressed genes (299):
TMEM200A, TGM4, TNFSF11, ARHGAP20, KLHL4, NR5A2, APPL2, TCAF1, SPHKAP, SLC46A3, ZEB2, RTL9, TAB3, DPYSL3, KIF13B, NPY2R, FKBP5, TECRL, UGP2, ZFAND5, DHCR24, LINGO2, FHOD3, HSD3B2, PRKAR2B,
NPTX2, GASK1B, GLDN, MAP3K5, TMEM229A, C3orf36, SEMA3A, IL6ST, SLC47A1, PTGS2, HSD11B1, ADAMTS9, PXYLP1, RGL1, HPCAL4, SORBS2, ACSL4, PORCN, HSD3BP2, LHCGR, PLP1, RAPGEF4, SLC6A6, SRPX, NOBOX,
RP11-1113L8.2, SMARCA1, GREB1L, AASS, SLCO2A1, CYP51A1P2, KL, RP5-1055C14.6, SFRP5, ALDH3A2, NT5C1A, NREP, WI2-1896O14.1, RDX, PSD3, STAR, TRPC3, C1orf141, FLRT2, CUL4B, GREB1, PRKCH, RP11-815D16.1, ELAPOR2, ECE1,
FNDC4, CD99, FLVCR2, ITPR1, MFSD6, CITED1, AADAC, LCN9, THBS4, CTB-50E14.5, ATP1A1, CPM, WIPF3, FOSB, RPL17P46, ZNF189, PRKX, ADORA2BP1, RP11-217F16.1, PLA2G4A, ARHGEF6, SMC6, MBOAT4, AMOTL1, FOS,
OCRL, TCAF2P1, ELOVL5, AQP2, CMAS, ARHGAP42, FDX1, MGARP, GPC6, WDR44, ST3GAL4, HSPB3, HS2ST1, JCAD, TMEM229B, PCNX1, DCAF12L2, SETDB2, CCDC69, HSD3BP1, GATA6, AC013461.1, EGR2, USP13, WASF1,
RHOU, TMX4, ACE2, RP11-12D5.2, GRB14, ENTPD6, GARIN4, BNIP3L, FOXO1, CHST3, CSDC2, TMEM150C, MYO1B, MCL1, PEG3, HIF1A, FGF12, CCKBR, ALAD, RAB20, JUN, ME2, RAB11FIP3, RP11-364B14.3, HDC,
CRISPLD2, SCARB1, ZNF275, SRPX2, RP1-229K20.5, RHOBTB1, FUT4, ACAN, PTPRN, CST2, GATA4, ELK1, INHA, LRRC8C, TOX2, BRINP2, SDK1, PWWP3B, RP11-809N8.5, AOC3, CHST7, SMIM3, PRKCA, MTMR2, ABCA6,
C2CD2, CDC14B, UBR3, CYP11A1, EGR1, MRO, FGFBP2, DIRAS3, TMEM37, GPC1, BBS12, GSTA4, NUDT16, NR4A1, SIMC1, HSPG2, ANTXR2, WNK3, SUN2, KLF6, NECAB2, LRRC8A, UBE2FP1, JADE1, TRPC1,
CSGALNACT1, PRRG1, PHF10, MDFIC, COG6, PARM1, ARHGAP6, ADPRH, GAPDHP74, AFF2, ACSS3, C11orf96, MERTK, SLC19A2, EGR4, LL0XNC01-37G1.2, PCSK6, MTCO1P39, IRAK3, UNC5C, CCDC85A, MSMO1, HERC2P2, HMGCR, CYP51A1,
ADAMTS1, TCAF1P1, ZIM2, PCGF5, PPP1R15B, ANKRD22, NPR3, PPARG, PRKD1, RPL21P133, SERINC3, RBFOX1, LACC1, MORF4L2, SCD, LRAT, CCBE1, BMP3, SOCS5, RNF14, LCT, CRYBG1, STOM, DCAF8L2, RP11-3B12.4,
FAM117B, PKP2, AC110754.3, TMEM164, CYP2AB1P, EGR3, MMD, MRAP, EPB41L2, PLEKHH1, ARHGAP31, GRAMD1B, NCOA1, RP11-446H18.1, SAMHD1, ITPRID2, RP11-100G15.10, IGSF11, CELA2B, CACNA1C, AREG, RP11-155G14.5, NEK7, DUSP6, PTGES,
C1QTNF1, CMKLR2, RP11-498D10.8, TAFA2, VCF1, SUPT20H, CEP120, ACP3, KIAA1958, CITED2, PROK1, MAGI1, EML5, SEMA6A, ATP10D, VNN2, ZSWIM5, PDE7B, CTB-16J4.1, EPS8, VAMP4, ITGA2, GNS, CSN1S1
